# mesaxon

Organism: Mus musculus
Source: Gene Ontology annotations
Aspect: cellular component
Evidence codes: IDA direct assay; IEA electronic annotation; ISO sequence orthology

Portion of the ensheathing process (either myelin or non-myelin) where the enveloping lips of the ensheathing cell come together so that their apposed plasma membranes run parallel to each other, separated by a cleft 12 nm wide.

Genes annotated directly (3):
- Cldn19 (claudin 19): located in, IDA PMID:15883201
- Mag (myelin-associated glycoprotein): located in, ISO; IEA
- Myoc (myocilin): located in, ISO

Identifier: GO:0097453
Parent terms: is a ensheathing process
